Organism: Homo sapiens
Source: Enrichr library PFOCR Pathways 2023
Set type: genes read from a pathway figure of a published paper
Resource: https://pfocr.wikipathways.org/

Genes (10):
MET, GPI, FAS, PIGQ, PNP, PNP2, CBLIF, CP, FES, AGA

Gene list: PMC5514069 F2
Study: PMC5514069
